Organism: Homo sapiens
Source: DGIdb

Targets (5):
- BRCA1 (BRCA1 DNA repair associated): DTC
- NPC1 (NPC intracellular cholesterol transporter 1): DTC
- RAB9A (RAB9A, member RAS oncogene family): DTC
- SMN1 (survival of motor neuron 1, telomeric): DTC
- SMN2 (survival of motor neuron 2, centromeric): DTC

Compound: 7-HYDROXY ISOFLAVONE
